Organism: Mus musculus
Source: miEAA, NPInter mature

microRNAs (8):
mmu-miR-344d-3p, mmu-miR-344e-3p, mmu-miR-377-3p, mmu-miR-381-3p, mmu-miR-410-3p, mmu-miR-497a-5p, mmu-miR-539-3p, mmu-miR-7220-3p

microRNA set: 2310050B05Rik
